microRNA set: positive regulation of peptidyl-serine phosphorylation (GO:0033138)
Species: Rattus norvegicus
Database: miEAA, GO Annotations indirect mature

microRNAs (17):
rno-miR-124-3p, rno-miR-34a-5p, rno-miR-195-5p, rno-miR-203a-3p, rno-miR-29b-3p, rno-miR-15b-5p, rno-miR-376b-5p, rno-miR-1-3p, rno-miR-21-5p, rno-let-7d-5p, rno-miR-134-5p, rno-miR-29a-3p, rno-miR-16-5p, rno-miR-150-5p, rno-miR-206-3p, rno-miR-107-3p, rno-miR-10b-5p
